Artery - Tibial Male 60-69
Homo sapiens, Enrichr library GTEx Tissues V8 2023

Set type: genes expressed above or below average in a tissue or tissue sample
Resource: https://gtexportal.org/home/

Up-regulated or higher (100):
- PRKG1 (protein kinase cGMP-dependent 1)
- RHOB (ras homolog family member B)
- IGFBP7 (insulin like growth factor binding protein 7)
- CHSY3 (chondroitin sulfate synthase 3)
- WTIP (WT1 interacting protein)
- TMEM181 (transmembrane protein 181)
- PRSS23 (serine protease 23)
- JAK2 (Janus kinase 2)
- NTF3 (neurotrophin 3)
- JAG1 (jagged canonical Notch ligand 1)
- SH3BGRL (SH3 domain binding glutamate rich protein like)
- COL8A2 (collagen type VIII alpha 2 chain)
- PRELP (proline and arginine rich end leucine rich repeat protein)
- RASL12 (RAS like family 12)
- ROCK1 (Rho associated coiled-coil containing protein kinase 1)
- CPED1 (cadherin like and PC-esterase domain containing 1)
- RCAN2 (regulator of calcineurin 2)
- COMP (cartilage oligomeric matrix protein)
- SFRP2 (secreted frizzled related protein 2)
- TMEM47 (transmembrane protein 47)
- ARHGEF17 (Rho guanine nucleotide exchange factor 17)
- FOXL1 (forkhead box L1)
- LPP (LIM domain containing preferred translocation partner in lipoma)
- SDK1 (sidekick cell adhesion molecule 1)
- AEBP1 (AE binding protein 1)
- SMAD7 (SMAD family member 7)
- AMIGO2 (adhesion molecule with Ig like domain 2)
- HAUS7 (HAUS augmin like complex subunit 7)
- DSTN (destrin, actin depolymerizing factor)
- FOXC2 (forkhead box C2)
- HTR1B (5-hydroxytryptamine receptor 1B)
- CSRP2 (cysteine and glycine rich protein 2)
- CCDC3 (coiled-coil domain containing 3)
- ACAN (aggrecan)
- HEY2 (hes related family bHLH transcription factor with YRPW motif 2)
- EDIL3 (EGF like and discoidin domains 3)
- TBXA2R (thromboxane A2 receptor)
- TAGLN (transgelin)
- CRTAC1 (cartilage acidic protein 1)
- MBNL1 (muscleblind like splicing regulator 1)
- CRIP1 (cysteine rich protein 1)
- FBLIM1 (filamin binding LIM protein 1)
- ENAH (ENAH actin regulator)
- PLS3 (plastin 3)
- PMEPA1 (prostate transmembrane protein, androgen induced 1)
- CRLF1 (cytokine receptor like factor 1)
- MYO1D (myosin ID)
- ARHGEF39 (Rho guanine nucleotide exchange factor 39)
- IGFBPL1 (insulin like growth factor binding protein like 1)
- PGF (placental growth factor)
- RSU1 (Ras suppressor protein 1)
- COXFA4L2 (cytochrome c oxidase hypoxia associated subunit FA4L2)
- NOTCH3 (notch receptor 3)
- ADARB1 (adenosine deaminase RNA specific B1)
- MUSTN1 (musculoskeletal, embryonic nuclear protein 1)
- ADIRF (adipogenesis regulatory factor)
- CLIC4 (CLIC family member 4)
- KCNAB1 (potassium voltage-gated channel subfamily A regulatory beta subunit 1)
- SMIM10 (small integral membrane protein 10)
- KCTD10 (potassium channel tetramerization domain containing 10)
- ID2 (inhibitor of DNA binding 2)
- SOST (sclerostin)
- FOXC1 (forkhead box C1)
- TBX18 (T-box transcription factor 18)
- TRABD2B (TraB domain containing 2B)
- RERGL (RERG like)
- ACTN4 (actinin alpha 4)
- SORBS2 (sorbin and SH3 domain containing 2)
- ALDH1B1 (aldehyde dehydrogenase 1 family member B1)
- SUSD5 (sushi domain containing 5)
- EFHD1 (EF-hand domain family member D1)
- SYTL2 (synaptotagmin like 2)
- FRY (FRY microtubule binding protein)
- MAP3K7CL (MAP3K7 C-terminal like)
- C12orf75 (chromosome 12 open reading frame 75)
- ACTA2 (actin alpha 2, smooth muscle)
- WFDC1 (WAP four-disulfide core domain 1)
- CSPG4 (chondroitin sulfate proteoglycan 4)
- MSRB3 (methionine sulfoxide reductase B3)
- TASP1 (taspase 1)
- BCAM (basal cell adhesion molecule (Lutheran blood group))
- COL14A1 (collagen type XIV alpha 1 chain)
- STK38L (serine/threonine kinase 38 like)
- GPC6 (glypican 6)
- PPP1R14A (protein phosphatase 1 regulatory inhibitor subunit 14A)
- DACT3 (dishevelled binding antagonist of beta catenin 3)
- RASSF3 (Ras association domain family member 3)
- P2RX1 (purinergic receptor P2X 1)
- COL18A1 (collagen type XVIII alpha 1 chain)
- MCAM (melanoma cell adhesion molecule)
- FHL5 (four and a half LIM domains 5)
- ZFHX3 (zinc finger homeobox 3)
- RRAS (RAS related)
- CNTN4 (contactin 4)
- NTRK3 (neurotrophic receptor tyrosine kinase 3)
- FMOD (fibromodulin)
- ITGA5 (integrin subunit alpha 5)
- SPEG (striated muscle enriched protein kinase)
- RNF180 (ring finger protein 180)
- C11orf96 (chromosome 11 open reading frame 96)
